SPR
Homo sapiens, Harmonizome dataset Pathway Commons Protein-Protein Interactions

sepiapterin reductase (7,8-dihydrobiopterin:NADP+ oxidoreductase). This gene encodes an aldo-keto reductase that catalyzes the NADPH-dependent reduction of pteridine derivatives and is important in the biosynthesis of tetrahydrobiopterin (BH4). Mutations in this gene result in DOPA-responsive dystonia due to sepiaterin reductase deficiency. A pseudogene has been identified on chromosome 1. [provided by RefSeq, Jul 2008] (NCBI Entrez Gene Database, 6697)

Link: http://www.ncbi.nlm.nih.gov/gene/6697
Set type: interacting protein
Association: protein-protein associations from low-throughput or high-throughput protein-protein interaction data
Measurement: association by data aggregation

Genes (477):
EGFR, FAM120A, NIP7, AGRN, EIF3H, GOLGB1, PABPC1, CALR, IQGAP1, HSP90AB1, TNK2, CALM1, KRT1, CRK, ANXA1, IDH3G, DDX21, ANP32A, UPF1, GTF2I, UBA52, SRP14, RPLP1, AHCYL1, COL8A1,
RACK1, HNRNPA2B1, NUAK1, KRT9, RPL15, TUBB, RPS8, DYNC1LI2, MYBBP1A, HSD17B4, HSPB1, TNK1, GSK3A, RPL12, LARS1, FLG2, PSMC5, ZNF326, RPS13, KARS1, YWHAG, EIF3E, EEF1D, GAK, MARK4,
DDB1, ILF3, PSMC6, SNRPB2, RPS29, RPLP0, SNRNP200, RPS6KA1, AIMP1, SNRPA1, CAMKK2, SRP9, SNRPD3, VCP, HNRNPR, FLII, LARP4B, IDS, HSPD1, RPS27, STAU1, PRKCSH, ASAH1, FUS, KRT15,
ITGB4, PRKAG1, GRWD1, PRKAG2, SMC2, RPL27, GSN, PFKP, DLST, MVP, XRN2, HACD3, TUBA1B, ALYREF, SERPINB12, EIF3D, TUBB3, NSUN2, DST, RPL18A, EEA1, H1-1, PRKDC, KRT7, MRE11,
SYNCRIP, CCNT1, MARK3, SPTBN1, DNAJC13, SUB1, DDR1, HNRNPF, ENO1, EFTUD2, HNRNPL, EPRS1, RPS12, PSMA4, CKAP4, PRDX1, HSPA5, CCT2, PSMA2, UBC, KRT2, KRT5, PSMC4, NAP1L1, EEF2,
MAP3K11, EIF3I, PKM, CAMK2G, KRT6A, HNRNPUL2, EIF3G, HNRNPM, TGM3, HNRNPA1, SACK1H, RPL4, PPM1G, SPTAN1, RPS18, MATR3, STK10, TPR, APOB, PHB1, RARS1, PRKACA, LIMA1, SF3B1, ACACA,
RPL35A, RPL30, TUBA4A, CALCOCO2, EIF3B, SYK, SRPRB, RPS4X, AZI2, RBBP7, EIF3C, AIMP2, HNRNPK, EIF3L, RPS25, CDC5L, RUVBL1, MET, DARS1, SUGP1, DHX9, RPS3A, ILF2, PUF60, UTRN,
HTATSF1, YBX1, CCT7, KRT6B, GNL3, ATP5F1B, RAN, FER, XPO1, LMNA, PSMD13, HNRNPU, SIK2, PSMB4, PSMD12, ABCD3, ALB, KRT10, RPL5, LAMB2, NONO, RPN2, PSMD1, ACOT8, PSMC1,
PPIA, TANK, GEMIN4, LARP1, TNPO1, KRT80, NOS3, RPS5, HSP90AA1, RPS9, KRT78, MARK2, DYNC1H1, ALDH3A2, CAMK1D, AURKA, HRNR, DHX15, CHMP2A, TNIK, DDX5, HNRNPUL1, TRIM28, RPS28, COPE,
HNRNPD, SF3B2, PRKAB1, POLR1A, TTN, TCP1, LYZ, RPL18, MARK1, HSPA8, PSMC2, HNRNPH1, PSMD4, AAK1, HEBP1, RPL14, DSG1, RAD50, DDOST, KLB, ARG1, SF3B4, RPS11, MAPK14, EIF3F,
PIM1, GEMIN5, COPB1, PKN2, CCT6A, KRT73, HNRNPDL, RPL13, SMARCA4, MARS1, MELK, PKN1, RPL7A, YWHAQ, RPS6KA6, DDX20, KRT18, RPL10, FLNB, KRT8, EZR, EWSR1, PIGK, PRPF4, HNRNPA3,
MAPK8, KRT17, TBK1, RPS6KA3, SMC4, RPL27A, S100A8, IPO7, AP2M1, SBDS, RPL22, RANBP2, HSPA1B, RPS3, CAPRIN1, PSMD3, RPS2, MAP1B, KRT13, ECPAS, AHNAK, FLNA, RPL3, EXOSC10, STK3,
RPSA, RPS19, TMED9, GCN1, RPS15A, AURKB, LGALS3BP, PRPF19, RPL13A, MRPL53, DCD, RPL23, PSMA7, SNRPE, XRCC6, PDPK1, NAT10, ACTL6A, CAMK2D, HNRNPC, HDAC6, RPS26, RPL31, BMP2K, DNAJC10,
RANGAP1, ACOX1, SFPQ, RPL8, PSMD11, NUCLEOLIN, BCAP31, PPL, RPL11, TFG, CHLSN, SNRPD2, RRBP1, COPB2, ATP5F1A, YWHAE, PSMA6, DYNC1LI1, NPM1, SRPK1, KRT77, HSPH1, PLEC, RPN1, RPL19,
SNRNP40, PRPF6, PSMC3, JUP, RPL24, RUVBL2, THOC2, GOLGA2, FBXO22, IGF2BP3, SIK3, PTBP1, PRKAB2, POLR1C, RPS10, EIF4G1, HDAC1, IARS1, RPL10A, RPL7, SERBP1, TUBB4B, CDK3, IGF2BP1, RAD23B,
DSP, CCT3, CAD, HSPA4, NUMA1, CCT4, GYS1, RPS20, ANXA2, KTN1, PTK2B, EEF1G, HNRNPAB, ULK3, FASN, MYH9, PRKAA1, PDHB, RPL37A, DYNC1I2, PRKG2, HMGB1, COPA, YBEY, GAPDH,
PABPC4, RPL23A, NOP2, CSE1L, S100A9, STK33, ASS1, TMED2, PRMT1, KRT19, CAMK2A, MTREX, AP2B1, H4C6, EPPK1, RPS14, MSH6, KRT4, SCO2, PRKAA2, STK4, CAVIN1, PSMD2, AKT1, QARS,
DLAT, GSK3B, ACTN4, RPS16, SF3A1, TMED10, RPS24, KPNB1, RPS23, RBMX, CSNK2A1, TP53BP1, CAT, SGPL1, SURF4, IKBKE, RPS6, PSMB1, ATP2A2, PRKCD, ARFGEF2, SF3B3, PRKCA, PDIA4, RPL17,
CLTC, YWHAZ, NQO2, NDUFA2, DSC1, EIF3A, KRT16, RPL6, MYL6, TUBA1C, MDN1, HSPA9, KRT14, AP2A1, RPS6KA4, TBKBP1, PRPF8, ELAVL1, STRAP, MLEC, DYNLL1, GANAB, RPS21, RPS7, HSP90B1,
GPRC5A, SQSTM1
